GO term: positive regulation of telomere maintenance via semi-conservative replication
Species: Candida dubliniensis CD36
Database: Gene Ontology annotations
Description: Any process that activates or increases the frequency, rate or extent of the semi-conservative replication of telomeric DNA.
Identifier: GO:0032215
Synonyms: up regulation of telomere maintenance via semi-conservative replication; up-regulation of telomere maintenance via semi-conservative replication; upregulation of telomere maintenance via semi-conservative replication
Parent terms: is a positive regulation of telomere maintenance; is a regulation of telomere maintenance via semi-conservative replication; is a positive regulation of cell cycle process
Regulates: positively regulates telomere maintenance via semi-conservative replication
Aspect: biological process
Evidence codes: IEA electronic annotation

Genes annotated directly (1):
- SSU72 (RNA polymerase II subunit A C-terminal domain phosphatase): acts upstream of or within, IEA
